negative regulation of cysteine-type endopeptidase activity involved in apoptotic process (GO:0043154)
Danio rerio, FishEnrichr library GO Biological Process 2018

Set type: genes annotated to a Gene Ontology biological process

Genes (10):
- xiap (X-linked inhibitor of apoptosis)
- bcl2l1 (BCL2 like 1)
- ube2z (ubiquitin-conjugating enzyme E2Z)
- lef1 (lymphoid enhancer binding factor 1)
- bcl2a (BCL2 apoptosis regulator a)
- mcl1b (MCL1 apoptosis regulator, BCL2 family member b)
- mcl1a (MCL1 apoptosis regulator, BCL2 family member a)
- birc7 (baculoviral IAP repeat containing 7)
- birc2 (baculoviral IAP repeat containing 2)
- birc6 (baculoviral IAP repeat containing 6)
